# pro-T cell differentiation

Organism: Homo sapiens
Source: Gene Ontology annotations
Aspect: biological process
Evidence codes: IEA electronic annotation; ISS sequence or structural similarity

The process in which a precursor cell type acquires the specialized features of a pro-T cell. Pro-T cells are the earliest stage of the T cell lineage but are not fully committed.

Genes annotated directly (1):
- SPI1 (Spi-1 proto-oncogene): involved in, ISS; IEA

Identifier: GO:0002572
Synonyms: pro-T lymphocyte differentiation
Parent terms: is a lymphoid progenitor cell differentiation; part of T cell differentiation
